# DDIT3 (DNA damage inducible transcript 3)

Organism: Homo sapiens
Source: ChIP-Atlas target genes
Method: ChIP-seq peaks within 1 kb of the transcription start site, averaged over public experiments; at most 1,000 genes are listed

Genes ranked by mean peak score (1000):
TRIB3, SARS1, XPOT, SESN2, IARS1, SERPINB8, HSPA9, CEBPG, FKBP9, BEST1, DDX19B, AARS1, STK40, DDIT3, CBX4, AKT3, WDR25, WARS1, GTPBP2, MTRNR2L2, PREPL, CAMKMT, MTRNR2L8, TNFRSF10B, SEPHS2,
BRCA1, GARS1, MIDEAS, ITGB2, RPS20, GOT1, TMEM68, TGS1, MAGOH, UNK, GET4, DNAJA3, ZNF655, YARS1, S100PBP, HNRNPC, PDCD1LG2, COTL1, WDR74, NIBAN1, ISG20, RFFL, LY6K, MICALL1, NFE2L2,
IGF2BP2, HERPUD1, CFAP107, CHAC1, PPP1R15B, TGIF1, NKIRAS1, KLHDC7B, TBL1X, LZTFL1, CARS1, ALOX5AP, LINC01638, NFKBIA, MSANTD3, BCAT1, RCAN1, CLCN3, HOXB9, FDXR, LEKR1, DTD2, ZBTB38, H4C5, OSMR,
SGO1, NNMT, KCNMA1, ATP5MC2, COMMD2, TPT1, ATF6, RNF24, WASHC2C, JMY, EIF1, OGFOD2, ATF3, IDH1, GPNMB, ESCO1, YBX3, SMAD4, WWC2, WASHC2A, ETF1, NOL11, KDM6B, EIPR1, EIF2S2,
RNF216, NFU1, LAMP1, ARL14EP, DDIT4, POC1A, POLR3B, ABHD16A, RTF2, TRIB1, GBA1, SMAD5, KPNA4, NDUFS4, NCOA7, MTHFD1L, PTPDC1, TARS1, MPG, MFAP2, RPS13, SH3BP4, HRH1, CLU, SPATC1L,
NOCT, PPP2R5E, SLC3A2, MDM2, DAW1, CHD1, LRIF1, RAD23B, DUSP6, LSM14B, VPS29, RAD9B, SIRT1, SEC24C, EIF2S3, SLC25A45, RMND1, DCPH1, RAPH1, MDC1, PPM1A, CRY1, CTNNAL1, SPRED2, SMAD3,
MCOLN1, GPR153, MTO1, MED23, DBI, C2orf76, PSMF1, PDAP1, BUD31, SUGT1, EIF5A2, KRTAP4-9, NDRG1, BMERB1, LIMA1, NPAS4, ATP6V0D1, HIPK3, SNX24, NEURL2, CTSA, SPNS1, SIRT4, FLOT1, MAP1B,
FGF1, MIER2, TMEM9, CSTF1, AURKA, NAGPA, EIF3F, SYNRG, NFX1, CREB1, HLTF, PTPN12, FARSB, OTULIN, CLGN, GZF1, RRN3, FAM174C, PRELID3B, CUTA, SMIM14, TAGLN2, LRRC37A3, LATS2, ZNF567,
WASHC5, NSMCE2, CEP63, ANAPC13, FAF1, CCNL1, SLC35A5, ATG3, GATAD2B, SERPINB1, MARS1, ARHGAP9, PRMT3, DRAM1, AFF4, RAB1B, KAT5, ATXN3, EIF2S1, ATP6V1D, HYOU1, AP5Z1, SPATA24, SLC33A1, TMEM242,
PYCR1, RGPD2, RGPD1, SLC7A11, SNRPA, ACTMAP, H2AZ1, SALL4, MTF2, MRPS18C, HELQ, MRPS15, UBE2Q1, ZBTB40, BDNF, SIAH1, FBRS, TKFC, DDB1, ECT2, AMDHD2, BIRC2, RPUSD4, SIRAL1, TMTC3,
CEP290, UBE2B, CDKL3, TNPO1, TIMM44, RTN4, PAFAH2, IL20RB, KLHL12, LFNG, ERI1, STARD10, ABL2, RNF10, SF3A3, VGLL4, ZNF76, NSFL1C, PSAT1, TSC2, NTHL1, DIS3L, POGLUT3, CAST, DPY19L4,
NDUFS7, CXCL8, RFX3, TRMO, KRT80, JMJD1C, NCEH1, LOC100996750, KRTAP4-7, GTF2H2C_2, TCF4, RAD9A, TRAPPC2L, GALNS, PMM1, EIF4E, SLC49A4, GPR39, HSPBAP1, ANKRD40, NET1, ILF3, TSEN15, LARP1, PRKAG2,
AXL, POLDIP3, ANKRD28, CTTN, DCAF10, STX16, PTX3, MTHFR, CLCN6, NUP188, DOLK, STAT3, GTF2H2C, GTF2H2, KRT8, MRPL44, NME1-NME2, NME1, TMEM42, PDP1, KDM3A, SMARCD2, NBN, SSBP1, PSMD9,
HPD, CLCF1, U2SURP, EIF4B, NDUFS2, CCNT1, COQ8B, FRA10AC1, STMN1, MCC, IRF9, COXFA4, NUF2, MT2A, ALPK1, MRPS24, DCP1A, CEP164, SLC25A51, LPP, COL7A1, C12orf57, MARCHF8, COMMD9, UBN1,
GLYR1, ZCCHC3, PARS2, ADPRHL1, SYTL2, VAMP2, H4C4, LMNB1, AMOTL2, EIF4A1, TSN, L3HYPDH, NR4A1, DHRS3, HPS5, GTF2H1, AVPI1, RAD54L2, IGF2R, ZNF292, ANGEL1, XKR7, PPP3R1, TSR3, GNPTG,
G6PC3, NUP58, IPO4, HEXA, SOCS2, SPRY4, TMEM52B, ANXA4, ITPRIP, SMAD7, YAP1, CALM1, TBC1D13, EIF4G1, GMFB, TERF2IP, KARS1, SLC38A1, CIPC, MFSD1, EFR3A, DRG2, HES1, SLC36A1, AAK1,
HNRNPF, GGPS1, BCL2A1, ARID4B, BNIP3L, PCBP2, LMO4, AP1M1, RBM45, COX16, SSBP2, PRIM2, CDK4, RTL8A, ETS1, DDR2, CDK5RAP1, ARL2, STX18, MRPL21, IGHMBP2, SLC60A2, TTLL11, BAX, LRRC23,
LUC7L2, MTHFD2, COLEC11, IFI16, HMOX1, TEAD1, RIN1, SMG8, TLCD2, SRRM2, PLD3, C19orf47, CCDC88A, SELENOH, LARS1, TMEM41A, MIEN1, ARL14EPL, KDM1A, ABT1, PDCD6, C18orf63, JKAMP, LMO7, KRTAP2-3,
EEF1A1, CEP162, SCAND1, ARMC9, ADAR, GTPBP6, DHX16, NCOA6, CXCL2, ZNF331, CHMP4C, SEC13, CACUL1, KBTBD7, HNRNPH1, PPP6R1, TMEM222, PIAS4, ATR, HOXC13, ASAP1, SIK3, SERPINB7, COX7A2, STX4,
ZNF674, YJU2B, PSMA1, VPS50, HEPACAM2, UBA52, KAT6A, ATP6V0E1, UBXN1, PCOTH, MIPEP, RBBP5, MALSU1, USP3, LTBR, CNOT12, MAX, ERCC1, WDR70, CEP120, S100A2, INTS5, KMT2A, SCOC, RBL1,
NIBAN2, STAT1, BTF3L4, USP9X, LRRN4CL, VIRMA, MRPS23, ZNF341, BMS1, ITPKC, NR1H3, CD63, SH2D5, ZAR1L, BRCA2, PDCD6IP, SLFN12, TTI2, PRRC2A, UBE2F, TRIP4, EIF2D, NFKBIZ, POLR1H, REXO4,
UQCC6, ZNF165, CTNNA1, BDP1, AURKAIP1, ZNF410, GTF2IRD2B, DNAJC11, WDR11, GPER1, E2F2, EIF1B, TXNDC12, CNPPD1, SBNO1, SLC9B1, PANK3, SLC24A1, INTS14, CPSF1, YTHDF1, CTNNB1, MBD4, IFT122, MRPL3,
GAA, ANKRD1, MED13, ABCF2, PPOX, KRTAP2-4, EEF1AKMT4-ECE2, EEF1AKMT4, ALG3, TIMM9, KIAA0586, CLDN12, ZNF609, FOXJ3, PHGDH, DNAJB4, VIM, TAF6L, NAB1, RDH11, PIP4P1, NDUFAF5, ESF1, CMIP, AP2B1,
APOL2, CDK12, ALG10, RABGGTA, SPOP, GID4, ATPAF2, TBPL1, FAM227B, DTWD1, USP47, PTP4A1, CUL5, GEM, ADPRS, CD55, XTBD1, ARFGEF2, PAWR, GORAB, DSTYK, MICOS13, HSD11B1L, ASPH, CREM,
ZNF414, OSGEP, APEX1, XKR9, LACTB2, DMAP1, RAB24, PRELID1, KDM3B, SPPL3, RGS3, TIMM13, FNIP1, UNC79, RPL37, MTDH, BTBD7, PHF3, EDC4, CEP128, GPRC5A, EP400, ATP5MJ, ZNF566, LRRC37B,
EMP1, XRN1, NCBP3, WDR6, ID1, JRK, SOCS5, RHEB, HSP90AA1, SRXN1, MNAT1, ESYT1, DAGLB, MRPS31, TEN1, ACOX1, SHMT2, ABLIM2, H4C8, MAPK1IP1L, LRRC49, ZNF318, CD164, ALDH3A2, TMEM187,
HCFC1, GALT, MTCH1, REPS1, GPX1, RPL24, LSG1, GTF3C3, CLCN7, POLR2J3, SEH1L, ZNF221, ZCCHC4, DCUN1D5, RAD23A, NARS1, MAPRE1, IDH3B, DHDDS, NOL8, CENPP, ALKBH3, PLCG1, BNIP1, NRL,
DYRK1A, CCNC, KNL1, LRRC59, KDM4C, EIF1AD, BANF1, ALG10B, PPIP5K2, GIN1, RABEP1, USP30, MDM4, RRAGC, MOB4, RPS7, YAF2, MRPL54, APBA3, USP11, UCHL5, RO60, SLC1A5, MARCHF4, MYOF,
DYNLT2, GEMIN7, ERMARD, PLEKHM3, CCL5, MDP1, JDP2, APC, TSFM, DOHH, GDF15, ZC3H6, CCNG2, TRPC4AP, RPL27, MIB1, INTS12, GSTCD, NOTCH2NLC, BAZ1B, RCBTB1, SYNJ2, SNAP29, PI4KA, MATCAP2,
AAR2, KCTD5, CAV1, H4C3, RETREG2, OTUD5, BRD2, SLC7A1, OSBPL8, TMEM131, NAPA, ETFDH, C4orf46, PRR14L, CREBRF, ASPSCR1, C17orf75, SLC37A3, VPS11, TUT1, VPS26C, PPP1R3D, FAM217B, ZNF106, PAXBP1,
RRS1, FBXO34, TRIM37, TPD52L2, ZSCAN9, TNFRSF12A, MED13L, ACP2, DHX8, CLPB, CCDC171, FADS2, FADS1, RBM25, WRAP53, TP53, SLC9A8, CCDC107, CC2D1B, DDAH1, METTL9, COMMD8, TMEM126B, DLG2, PARL,
TBC1D30, NDUFAB1, GNS, EIF3B, CD2BP2, GFM1, DCK, SLX9, TMEM101, NSUN6, VTA1, NMBR, P4HTM, HOXA1, KDSR, WDR20, ATP6V1H, PICALM, MAP3K9, BPTF, DST, GPT2, CYRIB, COPS7B, SAR1B,
UTP3, IL7R, ZBTB45, SECISBP2, CYP4V2, PRNP, RUVBL1, ZNF286A, AKAP10, ITGB1, DLC1, ARL5B, RNF168, SUPV3L1, CGRRF1, C18orf21, THOC1, SLC25A28, GALK2, COPS2, C7orf25, CLUH, IQSEC3, HES4, SUMF1,
OR8G2P, SNRPB2, USPL1, HMGB1, ZNF391, LOC101928764, ANKRD46, HMGN4, ATG7, ZZZ3, CCDC59, AARS2, NCOA4, SNRPB, SUB1, MLX, MAP2K3, NOTCH2NLA, TUBGCP3, ARL8B, CPA3, ATG101, SGPP1, USP36, CELF1,
CDC6, NECAP2, FRG1, CAMK2D, PLGRKT, CDC7, HINT3, SGCG, MITD1, TRAPPC3, NFAT5, RCOR1, POLR3E, MMP2, HAGH, FAHD1, DNPH1, LDHA, OPA1, IRF2, MCM7, AP4M1, SACK1G, SF3B6, FAM228B,
NDUFS3, KBTBD4, TSLIG3B, ATF1, UCHL1, WHR1, DXO, GTF2IRD2, CIB4, C20orf141, SYCP2L, TATDN3, NSL1, WDR62, THAP8, IST1, GTF2H4, FAM156B, PIH1D2, NKAPD1, B4GALT7, DDX18, TRPM7, ZDHHC18, ZC3H3,
TTC4, HUS1, TRAPPC8, HNRNPD, PRPF38A, ORC1, LONP2, ABCC11, ATP6V0B, MOCOS, PARP2, TSC1, TOX4, RAB2B, GFI1B, RTTN, TRMT6, MCM8, KIF3B, GOT2, CD274, VPS8, NRAS, MRPL39, SKA1,
LAMTOR1, FBXO33, ADRM1, RBM17, SEC14L1, ZNF217, STARD13, STAU1, RRAS, TVP23B, MKRN2, ATAD2, SLC67A1, ZNF518A, TNFRSF1A, TBC1D19, WWP2, VPS33A, DDX1, SOD2, SLC35E2A, SC5D, TMEM170A, POLR2C, CEP70,
MRPL40, HIRA, VPS26A, EEF2K, AP3S2, RRBP1, ARAP1, RIMOC1, RHOT2, RBM15B, MLLT11, EID1, CDC42SE1, SSRP1, SEPTIN2, HDLBP, NLE1, ATP5MC3, SPRING1, RNFT2, NATD1, GORASP2, ANAPC5, TIGD4, RARS1,
BRF2, ARFIP1, LNPEP, TDG, HSDL1, DNAAF1, ASB1, MAN1C1, AGXT2, VPS16, RBBP6, PCED1A, AHNAK, DHRS13, UBB, TEFM, SLC39A13, HPS1, YTHDF2, MIER1, APOLD1, IFT56, TOGARAM1, SREK1IP1, KLHL28
